GO term: MIT domain binding
Species: Canis lupus familiaris
Database: Gene Ontology annotations
Description: Binding to a MIT protein domain. The MIT domain is found in vacuolar sorting proteins, spastin (probable ATPase involved in the assembly or function of nuclear protein complexes), and a sorting nexin, which may play a role in intracellular trafficking.
Identifier: GO:0090541
Parent terms: is a protein domain specific binding
Aspect: molecular function
Evidence codes: IEA electronic annotation

Genes annotated directly (1):
- IST1 (IST1 factor associated with ESCRT-III): enables, IEA
